Organism: Canis lupus familiaris
Source: Gene Ontology annotations
Aspect: biological process
Evidence codes: IEA electronic annotation

Genes annotated directly (1):
- PNPT1 (polyribonucleotide nucleotidyltransferase 1): involved in, IEA

Further genes annotated to more specific terms (4):
- MRPL18 (mitochondrial ribosomal protein L18)
- TOMM20 (translocase of outer mitochondrial membrane 20)
- TOMM20L (translocase of outer mitochondrial membrane 20 like)
- TST (thiosulfate sulfurtransferase)

GO term: RNA import into mitochondrion
The process in which a rRNA, ribosomal ribonucleic acid, is transported from the cytosol into the mitochondrial matrix.
Identifier: GO:0035927
Parent terms: is a RNA transport; is a transmembrane transport
Child terms with annotated genes: tRNA import into mitochondrion (2); rRNA import into mitochondrion (3)
